Organism: Canis lupus familiaris
Source: Gene Ontology annotations
Aspect: cellular component
Evidence codes: IBA biological aspect of ancestor; IEA electronic annotation

Genes annotated directly (2):
- GTF2E1: part of, IBA; IEA
- GTF2E2: part of, IEA; IBA

GO term: transcription factor TFIIE complex
A transcription factor which in humans consists of a complex of two alpha and two beta chains. Recruits TFIIH to the initiation complex and helps activate both RNA polymerase II and TFIIH.
Identifier: GO:0005673
Parent terms: is a RNA polymerase II transcription regulator complex; part of RNA polymerase II, holoenzyme
